# ovary adenocarcinoma

Organism: Rattus norvegicus
Source: Alliance of Genome Resources disease annotations
Evidence codes: IEA electronic annotation

An ovarian carcinoma that derives from epithelial cells of glandular origin.

Associated genes (4):
- Cyp24a1 (cytochrome P450, family 24, subfamily a, polypeptide 1): marker via orthology, IEA based on CYP24A1 (Hsa)
- Pramex1 (PRAME like, X-linked 1): marker via orthology, IEA based on PRAME (Hsa)
- Pramef12 (PRAME family member 12): marker via orthology, IEA based on PRAME (Hsa)
- Ccnd3 (cyclin D3): marker via orthology, IEA based on CCND3 (Hsa)

Further genes annotated to more specific terms (2):
- Bsg (basigin)
- Tp53 (tumor protein p53)

Identifier: DOID:3713
Synonyms: adenocarcinoma of the ovary; ovarian adenoacanthoma; ovarian adenocarcinoma
Parent terms: is a adenocarcinoma; is a ovarian carcinoma
Child terms with annotated genes: ovary serous adenocarcinoma (2)
